NADPH-hemoprotein reductase activity
Xenopus tropicalis, Gene Ontology annotations

Catalysis of the reaction: NADPH + H+ + n oxidized hemoprotein = NADP+ + n reduced hemoprotein.

Identifier: GO:0003958
Synonyms: NADPH-ferrihemoprotein reductase activity; NADPH:cytochrome c reductase activity; NADPH:cytochrome P450 reductase activity
Parent terms: is a oxidoreductase activity, acting on NAD(P)H, heme protein as acceptor
Aspect: molecular function
Evidence codes: IBA biological aspect of ancestor; IEA electronic annotation

Genes annotated directly (1):
- por (P450 (cytochrome) oxidoreductase): enables, IEA; IBA
